Structure: eyelid mesenchyme
Species: Mus musculus
Database: Alliance of Genome Resources curated wild-type expression
Identifier: EMAPA:32759
Parent terms: is a eye mesenchyme; part of eyelid
Child terms with annotated genes: lower eyelid mesenchyme (11); upper eyelid mesenchyme (13)
Aspect: anatomical structure

Genes expressed here (33):
- Mapk3 (mitogen-activated protein kinase 3): (TS23, immunohistochemistry) PMID:18485343
- Fgfr1 (fibroblast growth factor receptor 1): (TS23, immunohistochemistry) PMID:12644244
- Fus (fused in sarcoma): (TS22, RNA in situ) PMID:12950080; (TS21, RNA in situ) PMID:12950080
- Gli3 (GLI-Kruppel family member GLI3): (TS23, RNA in situ) PMID:12385751
- Spry4 (sprouty RTK signaling antagonist 4): (TS22, RNA in situ) PMID:24055172; (TS23, RNA in situ) PMID:24055172
- Hic1 (hypermethylated in cancer 1): (TS21, knock-in reporter) PMID:21309068
- Npnt (nephronectin): (TS26, RNA in situ) PMID:38246333; (TS26, immunohistochemistry) PMID:38246333
- Epha7 (Eph receptor A7): (TS23, RNA in situ) PMID:8541219
- Fn1 (fibronectin 1): (TS23, immunohistochemistry) PMID:8937746; (TS25, immunohistochemistry) PMID:12242711
- Fgf7 (fibroblast growth factor 7): (TS22, RNA in situ) PMID:7655084; (TS24, RNA in situ) PMID:7655084
- Ptch1 (patched 1): (TS23, RNA in situ) PMID:34353359
- Glis1 (GLIS family zinc finger 1): (TS23, RNA in situ) PMID:12385751
- Amelx (amelogenin, X-linked): (TS26, immunohistochemistry) PMID:19097165
- Tcf7 (transcription factor 7, T cell specific): (TS22, immunohistochemistry) PMID:22573616
- Spry2 (sprouty RTK signaling antagonist 2): (TS23, RNA in situ) PMID:24055172; (TS22, RNA in situ) PMID:24055172
- Nr3c1 (nuclear receptor subfamily 3, group C, member 1): (TS23, immunohistochemistry); (TS22, immunohistochemistry)
- Gli2 (GLI-Kruppel family member GLI2): (TS23, RNA in situ) PMID:12385751
- Bmp4 (bone morphogenetic protein 4): (TS22, RNA in situ) PMID:24055172
- Cxcl14 (C-X-C motif chemokine ligand 14): (TS22, RNA in situ) PMID:23727298; (TS24, RNA in situ) PMID:23727298
- Arhgef25 (Rho guanine nucleotide exchange factor 25): (TS25, immunohistochemistry) PMID:21663592
- Lmo4 (LIM domain only 4): (TS23, RNA in situ) PMID:18619436; (TS21, RNA in situ) PMID:18619436; 3 more
- Axin2 (axin 2): (TS21, RNA in situ) PMID:18367164; (TS22, RNA in situ) PMID:24055172
- Gli1 (GLI-Kruppel family member GLI1): (TS23, RNA in situ) PMID:34353359; (TS23, RNA in situ) PMID:12385751
- Egr1 (early growth response 1): (TS21, immunohistochemistry) PMID:28778995; (TS25, immunohistochemistry) PMID:28778995
- Lgr4 (leucine-rich repeat-containing G protein-coupled receptor 4): (TS24, knock-in reporter) PMID:18487371
- Runx3 (runt related transcription factor 3): (TS21, RNA in situ) PMID:16761282; (TS21, RNA in situ) PMID:14516670; 1 more
- Spry1 (sprouty RTK signaling antagonist 1): (TS22, RNA in situ) PMID:24055172; (TS23, RNA in situ) PMID:24055172
- Runx1 (runt related transcription factor 1): (TS21, RNA in situ) PMID:14516670
- Frem1 (Fras1 related extracellular matrix protein 1): (TS22, RNA in situ) PMID:17240369
- Fgf10 (fibroblast growth factor 10): (TS26, RNA in situ) PMID:38921483
- Cxcl12 (C-X-C motif chemokine ligand 12): (TS24, RNA in situ) PMID:23727298; (TS22, RNA in situ) PMID:23727298
- Penk (preproenkephalin): (TS23, RNA in situ) PMID:31638440
- Mapk1 (mitogen-activated protein kinase 1): (TS23, immunohistochemistry) PMID:18485343

Further genes annotated to more specific terms (8):
Enpp2, Fgfr2, Foxl2, Osr1, Osr2, Pdgfra, Prrx2, Tbx2
